Organism: Homo sapiens
Source: DGIdb

Targets (4):
- KMT2A (lysine methyltransferase 2A): DTC
- MEN1 (menin 1): DTC
- POLK (DNA polymerase kappa): DTC
- USP1 (ubiquitin specific peptidase 1): DTC

Compound: AMINOQUINURIDE
